Phenotype: inviable elongated mononucleate aseptate cell with cell cycle arrest in mitotic M phase
Species: Schizosaccharomyces pombe
Database: PomBase single-locus phenotype annotations
Description: A cell morphology phenotype in which a vegetative cell is inviable, contains one nucleus, has no septum, is elongated, and progression through the mitotic cell cycle is arrested in M phase.
Identifier: FYPO:0003128
Synonyms: elongated inviable mononucleate aseptate cell with mitotic cell cycle arrest in M phase during vegetative growth; elongated inviable mononucleate aseptate vegetative cell with cell cycle arrest in mitotic M phase; inviable elongated mononucleate aseptate vegetative cell arrested in M; inviable elongated mononucleate aseptate vegetative cell with cell cycle arrest in M phase during mitotic cell cycle; inviable elongated mononucleate aseptate vegetative cell with cell cycle arrest in mitosis; inviable elongated mononucleate aseptate vegetative cell with cell cycle arrest in mitotic M phase
Parent terms: is a abnormal cell cycle arrest in mitotic M phase; is a inviable elongated mononucleate aseptate cell
Child terms with annotated genes: inviable elongated mononucleate aseptate cell with cell cycle arrest in mitotic metaphase (1)

Genes whose perturbation gives this phenotype (3):
- cdc13 (G2/M B-type cyclin Cdc13): cdc13-117 (amino_acid_mutation, Not assayed or wild type, microscopy) PMID:2847913
- nda3 (beta-1 tubulin): nda3-KM311 (amino_acid_mutation, Not assayed or wild type, microscopy) PMID:6094012
- pol1 (DNA-directed DNA polymerase alpha catalytic subunit POL1): pol1-5 (unknown, Not assayed or wild type, microscopy) PMID:8537450; pol1-6 (unknown, Not assayed or wild type, microscopy) PMID:8537450; pol1-2 (unknown, Not assayed or wild type, microscopy) PMID:8537450; 2 more

Further genes annotated to more specific terms (1):
cut23
